# tRNA decay

Organism: Macaca mulatta
Source: Gene Ontology annotations
Aspect: biological process
Evidence codes: IEA electronic annotation

The chemical reactions and pathways resulting in the breakdown of tRNA, transfer RNA, a class of relatively small RNA molecules responsible for mediating the insertion of amino acids into the sequence of nascent polypeptide chains during protein synthesis.

Genes annotated directly (2):
- POP1 (POP1 homolog, ribonuclease P/MRP subunit): involved in, IEA
- SLFN11 (schlafen family member 11): involved in, IEA

Further genes annotated to more specific terms (8):
- ZCCHC7 (zinc finger CCHC-type containing 7)
- EXOSC9 (exosome component 9)
- EXOSC2 (exosome component 2)
- EXOSC7 (exosome component 7)
- EXOSC8 (exosome component 8)
- EXOSC10 (exosome component 10)
- EXOSC3 (exosome component 3)
- TRNT1 (tRNA nucleotidyl transferase 1)

Identifier: GO:0016078
Synonyms: tRNA breakdown; tRNA catabolic process; tRNA catabolism; tRNA degradation
Parent terms: is a tRNA metabolic process; is a RNA catabolic process
Child terms with annotated genes: tRNA surveillance (8)
